Organism: Macaca mulatta
Source: Gene Ontology annotations
Aspect: biological process
Evidence codes: IBA biological aspect of ancestor; IEA electronic annotation

Genes annotated directly (4):
- POLR2E (RNA polymerase II, I and III subunit E): involved in, IBA
- POLR2F (RNA polymerase II, I and III subunit F): involved in, IBA
- POLR3A (RNA polymerase III subunit A): involved in, IBA; IEA
- POLR3D (RNA polymerase III subunit D): involved in, IBA

GO term: tRNA transcription by RNA polymerase III
The synthesis of transfer RNA (tRNA) from a DNA template by RNA polymerase III (Pol III), originating at a Pol III promoter.
Identifier: GO:0042797
Synonyms: tRNA transcription from Pol III promoter; tRNA transcription from RNA polymerase III promoter
Parent terms: is a transcription by RNA polymerase III; is a tRNA transcription
